chromosome, telomeric repeat region
Candida albicans SC5314, Gene Ontology annotations

A complex of DNA and protein that seals the end of a chromosome. The telomeric repeat DNA consists of simple tandemly repeated sequences specific for each species. Typically one strand is G-rich and the other C-rich. The G-rich strand forms a 3'-terminal overhang, the length of which varies with species. The single strand overhang is bound by a variety of proteins, including telomere capping proteins that bind to the single-stranded DNA and seal the telomeric loop.

Identifier: GO:0140445
Parent terms: is a chromosome, telomeric region
Child terms with annotated genes: telomere cap complex (2)
Aspect: cellular component
Evidence codes: IBA biological aspect of ancestor; IEA electronic annotation

Genes annotated directly (2):
- CAALFM_C105380CA (DNA-binding protein): is active in, IBA
- CAALFM_C402700WA (uncharacterized protein): is active in, IBA

Genes annotated directly: located in, IEA (12):
DDC1, DNA2, MCM2, MEC1, MRE11, PIF1, POL1, POL2, POL3, RFA1, SMX4, YKU80

Further genes annotated to more specific terms (2):
STN1, TEN1
